Organism: Caenorhabditis elegans
Source: WormEnrichr library GO Biological Process 2018
Set type: genes annotated to a Gene Ontology biological process

Genes (11):
daf-16, egl-4, gcy-12, lon-1, lon-2, lon-3, lon-8, odr-1, rig-6, sop-2, sor-3

Set: negative regulation of multicellular organism growth (GO:0040015)
